osteochondrodysplasia
Rattus norvegicus, Rat Genome Database disease ontology annotations

A bone development disease that results in defective development of cartilage or bone.

Identifier: DOID:2256
Synonyms: cartilage development disorder; chondrodystrophic myotonia; chondrodystrophy; congenital anomaly of cartilage; late onset spondyloepiphyseal dysplasia; late spondyloepiphyseal dysplasia
Parent terms: is a bone development disease; is a cartilage disease
Child terms with annotated genes: campomelic dysplasia (1); asphyxiating thoracic dystrophy (44); acheiropody (1); acrocapitofemoral dysplasia (1); atelosteogenesis (2); Boomerang dysplasia (1); brachyolmia (2); schneckenbecken dysplasia (1); IMAGe syndrome (1); Maffucci syndrome (4); omodysplasia (2); hypoparathyroidism-retardation-dysmorphism syndrome (1); chondrodysplasia Blomstrand type (2); Desbuquois dysplasia (2); fibrochondrogenesis (2); hypertrichotic osteochondrodysplasia Cantu type (2); chondrodysplasia-pseudohermaphroditism syndrome (1); Leri-Weill dyschondrosteosis (2); Miura type epiphyseal chondrodysplasia (1); hypomyelinating leukodystrophy 26 (1); metaphyseal dysplasia (17); otospondylomegaepiphyseal dysplasia, autosomal recessive (2); spondyloepimetaphyseal dysplasia (27); pycnodysostosis (2); hypochondroplasia (1); achondrogenesis (3); hypochondrogenesis (1); Kniest dysplasia (1); pseudoachondroplasia (2); acromesomelic dysplasia (8); diaphyseal medullary stenosis with malignant fibrous histiocytoma (1); calvarial doughnut lesions with bone fragility (1); Ehlers-Danlos syndrome spondylodysplastic type 3 (2); microcephaly, short stature, and limb abnormalities (1); microcephaly-micromelia syndrome (1); progressive pseudorheumatoid arthropathy of childhood (1); Schwartz-Jampel syndrome 1 (1); Silverman-Handmaker type dyssegmental dysplasia (1); Wolcott-Rallison syndrome (1); acromicric dysplasia (5); CODAS syndrome (1); Beukes hip dysplasia (1); Marshall syndrome (1); metaphyseal dysplasia-maxillary hypoplasia-brachydactyly syndrome (1); osteoglophonic dysplasia (1); parastremmatic dwarfism (1); Greenberg dysplasia (1); Saul-Wilson syndrome (1); Eiken syndrome (1); otopalatodigital syndrome spectrum disorder (4); terminal osseous dysplasia (1); Schinzel type phocomelia (1); spondyloperipheral dysplasia (1); chondrodysplasia with joint dislocations gPAPP type (1); Ghosal hematodiaphyseal syndrome (1); spondyloepiphyseal dysplasia (14); spondylometaphyseal dysplasia (17); osteogenesis imperfecta (43); Ellis-Van Creveld syndrome (11); multiple epiphyseal dysplasia (12)
Evidence codes: IAGP association of genotype and phenotype; IEP expression pattern; IMP mutant phenotype; ISO sequence orthology; ISS sequence or structural similarity

Genes annotated directly (92):
- Acan (aggrecan): ISO from ClinVar PMID:25741868; ISO PMID:7920633
- Adamtsl2 (ADAMTS-like 2): ISO from CTD PMID:18677313
- Agrn (agrin): ISO from ClinVar PMID:25741868
- Alpl (alkaline phosphatase, biomineralization associated): ISO from ClinVar PMID:10679946
- Ascc1 (activating signal cointegrator 1 complex subunit 1): ISO from ClinVar PMID:25741868
- B3gat3 (beta-1,3-glucuronyltransferase 3): ISO from ClinVar PMID:16815917
- Bcl2 (BCL2, apoptosis regulator): ISO from CTD PMID:17954590
- Bicd2 (BICD cargo adaptor 2): ISO from ClinVar PMID:25741868
- Bmpr1b (bone morphogenetic protein receptor type 1B): ISO PMID:15805157; ISO from ClinVar PMID:25741868
- Chrnb2 (cholinergic receptor nicotinic beta 2 subunit): ISO from ClinVar PMID:26467025
- Chst3 (carbohydrate sulfotransferase 3): ISO PMID:15215498; ISO from ClinVar PMID:25741868; ISO from ClinVar PMID:28492532; 1 more | susceptibility, ISO PMID:15215498
- Col10a1 (collagen type X alpha 1 chain): susceptibility, ISO PMID:8004099
- Col11a1 (collagen type XI alpha 1 chain): ISO from CTD PMID:19638309; ISO from ClinVar PMID:25741868
- Col11a2 (collagen type XI alpha 2 chain): susceptibility, ISO PMID:10677296
- Col1a1 (collagen type I alpha 1 chain): ISO from ClinVar PMID:17078022
- Col1a2 (collagen type I alpha 2 chain): ISO from ClinVar PMID:17078022
- Col2a1 (collagen type II alpha 1 chain): ISO from ClinVar PMID:15054848; ISO PMID:15476249; ISO PMID:24475193; 1 more
- Col9a1 (collagen type IX alpha 1 chain): ISO from CTD PMID:11565064 | susceptibility, ISO PMID:11565064
- Col9a2 (collagen type IX alpha 2 chain): susceptibility, ISO PMID:8528240
- Col9a3 (collagen type IX alpha 3 chain): ISO PMID:10090888; ISO from ClinVar PMID:28492532
- Comp (cartilage oligomeric matrix protein): ISO PMID:7670471; ISO PMID:7670472
- Ctsk (cathepsin K): ISO from ClinVar PMID:10074491
- Dll3 (delta like canonical Notch ligand 3): ISO from CTD PMID:11146471
- Dmrt2 (doublesex and mab-3 related transcription factor 2): ISO from ClinVar PMID:25741868
- Dym (dymeclin): ISO PMID:12491225; ISO from ClinVar PMID:25741868
- Dync2h1 (dynein cytoplasmic 2 heavy chain 1): ISO from ClinVar PMID:23339108
- Ehmt1 (euchromatic histone lysine methyltransferase 1): ISO from ClinVar PMID:25741868
- Ep300 (EP300 lysine acetyltransferase): ISO from ClinVar PMID:25741868
- Evc2 (EvC ciliary complex subunit 2): ISO from ClinVar PMID:17024374
- Extl3 (exostosin-like glycosyltransferase 3): ISO from ClinVar PMID:25741868
- Fam111a (FAM111 trypsin like peptidase A): ISO from ClinVar PMID:23684011
- Fgfr3 (fibroblast growth factor receptor 3): ISO from ClinVar PMID:10
- Flna (filamin A): ISO from CTD PMID:12612583; ISO PMID:12612583; ISO PMID:25755106
- Flnb (filamin B): ISO PMID:14991055; ISO from ClinVar PMID:16752402; ISO PMID:16752402
- Flt1 (Fms related receptor tyrosine kinase 1): ISO from CTD PMID:17954590
- Galns (galactosamine (N-acetyl)-6-sulfatase): ISO from ClinVar PMID:1522213
- Ggcx (gamma-glutamyl carboxylase): ISO from ClinVar PMID:18800149
- Glb1 (galactosidase, beta 1): ISO from CTD PMID:817853
- Gnas (GNAS complex locus): ISO from ClinVar PMID:11784876
- Golgb1 (golgin B1): IAGP PMID:21851869
- Hoxa11 (homeobox A11): ISO from CTD PMID:35253374
- Hspg2 (heparan sulfate proteoglycan 2): ISO from CTD PMID:10545953; ISO from ClinVar PMID:11279527 | susceptibility, ISO PMID:11101850
- Ift172 (intraflagellar transport 172): ISO from ClinVar PMID:25741868
- Ift74 (intraflagellar transport 74): ISO from ClinVar PMID:28492532
- Inpp5e (inositol polyphosphate-5-phosphatase E): ISO from ClinVar PMID:15786477
- Itga10 (integrin subunit alpha 10): ISO from OMIA PMID:24086591
- Kdr (kinase insert domain receptor): ISO from CTD PMID:17954590
- Kif1a (kinesin family member 1A): ISO from ClinVar PMID:25741868
- Kif22 (kinesin family member 22): ISO from ClinVar PMID:22152677
- Kif5b (kinesin family member 5B): ISO from ClinVar PMID:25741868
- Lifr (LIF receptor subunit alpha): ISO PMID:14740318
- Lonp1 (lon peptidase 1, mitochondrial): ISO from ClinVar PMID:25741868
- Lrp5 (LDL receptor related protein 5): ISO from ClinVar PMID:12579474
- Matn3 (matrilin 3): ISO PMID:11479597; ISO PMID:15121775
- Mbtps2 (membrane-bound transcription factor peptidase, site 2): ISO from ClinVar PMID:28492532
- Notch2 (notch receptor 2): ISO from ClinVar PMID:25741868
- Ogt (O-linked N-acetylglucosamine (GlcNAc) transferase): ISO from ClinVar PMID:25741868
- Papss2 (3'-phosphoadenosine 5'-phosphosulfate synthase 2): ISO from ClinVar PMID:25741868
- Pcnt (pericentrin): ISO from ClinVar PMID:25741868
- Pcyt1a (phosphate cytidylyltransferase 1A, choline): ISO from ClinVar PMID:24387990
- Por (cytochrome p450 oxidoreductase): ISO from ClinVar PMID:25741868
- Prmt7 (protein arginine methyltransferase 7): ISO from ClinVar PMID:25741868
- Ptdss1 (phosphatidylserine synthase 1): ISO from ClinVar PMID:28492532
- Pten (phosphatase and tensin homolog): ISO PMID:18832389
- Pth1r (parathyroid hormone 1 receptor): susceptibility, ISO PMID:8703170
- Rab33b (RAB33B, member RAS oncogene family): ISO from ClinVar PMID:25741868
- Rnu6atac (RNA, U6atac small nuclear): ISO from ClinVar PMID:38484052
- Rpl13 (ribosomal protein L13): ISO from ClinVar PMID:23956136
- Ryr1 (ryanodine receptor 1): IEP PMID:32619649
- Satb2 (SATB homeobox 2): ISO from ClinVar PMID:25356970
- Scn4a (sodium voltage-gated channel alpha subunit 4): ISO from ClinVar PMID:1310898
- Sec24d (SEC24 homolog D, COPII component): ISO from ClinVar PMID:16199547
- Sfrp4 (secreted frizzled-related protein 4): ISO from ClinVar PMID:25741868
- Slc26a2 (solute carrier family 26 member 2): ISO from ClinVar PMID:10465113; ISO from ClinVar PMID:10482955; ISO PMID:8571951
- Sost (sclerostin): ISO from CTD
- Tapt1 (transmembrane anterior posterior transformation 1): ISO from ClinVar PMID:25741868
- Tbx6 (T-box transcription factor 6): ISO from ClinVar PMID:28492532
- Tgfb1 (transforming growth factor, beta 1): ISO from ClinVar PMID:10973241 | susceptibility, ISO PMID:10973241
- Tgfb2 (transforming growth factor, beta 2): IEP PMID:17366323
- Tgfbr1 (transforming growth factor, beta receptor 1): IMP PMID:17366323
- Tmco1 (transmembrane and coiled-coil domains 1): ISO from ClinVar PMID:20018682
- Tnfrsf13b (TNF receptor superfamily member 13B): ISO from ClinVar PMID:16007086
- Tonsl (tonsoku-like, DNA repair protein): ISO from ClinVar PMID:25741868
- Tp63 (tumor protein p63): ISO from ClinVar PMID:25741868
- Trappc2 (trafficking protein particle complex subunit 2): ISO from CTD
- Trip11 (thyroid hormone receptor interactor 11): ISO from ClinVar PMID:25741868
- Trpm4 (transient receptor potential cation channel, subfamily M, member 4): ISO from ClinVar PMID:21887725
- Trps1 (transcriptional repressor GATA binding 1): ISO PMID:10615131
- Trpv4 (transient receptor potential cation channel, subfamily V, member 4): ISO from ClinVar PMID:10463355; ISO from CTD PMID:18587396
- Trpv6 (transient receptor potential cation channel, subfamily V, member 6): ISO from ClinVar PMID:25741868
- Vegfa (vascular endothelial growth factor A): ISO from CTD PMID:24235232
- Whrn (whirlin): ISO from ClinVar PMID:21569298

Genes annotated directly: ISO from ClinVar (17):
- Fgd1 (FYVE, RhoGEF and PH domain containing 1)
- Hnrnpu (heterogeneous nuclear ribonucleoprotein U)
- Pbx1 (PBX homeobox 1)
- Igf1r (insulin-like growth factor 1 receptor)
- Sox9 (SRY-box transcription factor 9)
- Ihh (Indian hedgehog signaling molecule)
- Magel2 (MAGE family member L2)
- Smarcal1 (SNF2 related chromatin remodeling annealing helicase 1)
- Col27a1 (collagen type XXVII alpha 1 chain)
- Tomm7 (translocase of outer mitochondrial membrane 7)
- Kmt2c (lysine methyltransferase 2C)
- Copb1 (coat protein complex I subunit beta 1)
- Alx4 (ALX homeobox 4)
- Ash1l (ASH1 like histone lysine methyltransferase)
- Wdr35 (WD repeat domain 35)
- Puf60 (poly-U binding splicing factor 60)
- Tsc1 (TSC complex subunit 1)

Genes annotated directly: ISS from MouseDO (4):
Atf2, Mir140, Nppc, Rnf146

Further genes annotated to more specific terms (261):
Fgfr1, Smarcad1, Rspry1, Mtap, Ebp, Ift54, Slc35d1, Pam16, Donson, Il6st, Ifitm5, B3galt6, Slc13a1, Mitf, Cebpb, Nans, Wnt1, Shox1, Iars2, Fgfr2, Ano5, Ift52, Camk2a, Cep120, Recql4,
Bmp1, Wnt7a, Idh1, Gdf5, Chst11, Cep290, Dync2li1, Scn1a, Pex5, Mbtps1, Sdr42e1, B4galt7, Mdm2, Gpc6, Eif2ak3, Suco, Runx2, Ofd1, Rit1, Fos, Dync1h1, Eif2b2, Fam98c, Ift80, Pex1,
Kcnj8, Slc39a13, Myh11, Otoa, Nf1, Med23, Fgf4, Mmp9, Krtcap3, Hapln1, Phldb1, Ift81, Nkx3-2, Cilk1, Bag3, Tent5a, Gbe1, Serpinf1, Rmp64, Igf1, Sgms2, Cfap410, Smad2, Tmem38b, Lbr,
Setbp1, Mymk, Kdm6a, Smad4, Sh3pxd2b, Axin2, Gpx4, Kdm4c, Xylt1, Ext1, Plcb3, Ift140, Fzd2, Myh7, Grk2, Kynu, Trim37, Fbn1, Kif15, Fkbp10, Pik3ca, Yars2, Shox2, Bmp2, Crtap,
C2cd3, Mapk1, A4galt, Spred2, Rab34, Trio, Sp7, Efl1, Igfbp3, Flvcr1, Cant1, Ddrgk1, Vac14, Dynlt2b, Evc, Col5a2, Mmp13, Wdr19, Ift88, Aifm1, Ptpn11, Pisd, Mesd, Bpnt2, Get4,
Set, Kif7, Ptch1, Auts2, Bckdk, Dnajc21, Xylt2, Sh3bp2, Abcc9, Plod2, Nmnat1, Map3k7, Ext2, Cul9, Armc9, Ttc21b, Msx2, Slc35b2, Sparc, Tgds, Acp5, Snx22, Gata4, Dync2i1, Mia3,
Sftpc, Slc10a7, Acvr2b, Scn1b, Pop1, Kiaa0586, Sik3, Dync2i2, Polr1a, Fig4, Srp54a, Tp53, Nsdhl, Cacna1a, Serpinh1, Hdac6, Nde1, Kdelr2, Thoc2, Polr3k, Npr2, Ccn6, Sbds, Dlx6, Cdkn1c,
Snrpb, Pstpip2, Smpd3, Eif4a3, Wac, Tbce, Exoc6b, 4933427D14Rikl, Nfatc2, Lrrk1, Ank2, Fn1, Bax, Idh2, Arsl, Nop10, Sox11, Srp19, Pex7, Lrrc8c, Tnf, P3h1, Acvr2a, Tbx1, Serpini2,
Ppp2r1a, Hhat, Pthlh, Ryr2, Ltbp3, Prkg2, Nek1, Creb3l1, Sltm, Rbm10, Pde4d, Trem2, Lmbr1, P4hb, Gzf1, Tyrobp, Eri1, Far1, Intu, Pls3, Ccn2, Kansl1, Rybp, Fuz, Agps,
Cwc27, Gatad2b, Ywhaz, Plcb4, Fancm, Mymx, Csf1r, Nbas, Aff3, Prkar1a, Ppib, Pole, Gnpat, Ddr2, Cdkal1, Inppl1, Cdkn2a, Ebf3, Bgn, Ccdc134, Tfrc, Tbxas1, Map2k2, Zbtb20, Arid1a,
Frmpd4, Ift43, Cnp, Bnip1, Tbck, Sall1, Kif24, Ufsp2, Fas, Cog4, Cbfb
